Organism: Macaca mulatta
Source: Gene Ontology annotations
Aspect: biological process
Evidence codes: IEA electronic annotation

Genes annotated directly: involved in, IEA (11):
- BMPR1A (bone morphogenetic protein receptor type 1A)
- FOXH1 (forkhead box H1)
- GATA3 (GATA binding protein 3)
- GATA4 (GATA binding protein 4)
- HEY2 (hes related family bHLH transcription factor with YRPW motif 2)
- ISL1 (ISL LIM homeobox 1)
- JAG1 (jagged canonical Notch ligand 1)
- SEMA3C (semaphorin 3C)
- SOX4 (SRY-box transcription factor 4)
- TBX20 (T-box transcription factor 20)
- TGFB2 (transforming growth factor beta 2)

Further genes annotated to more specific terms (4):
- HAND1 (heart and neural crest derivatives expressed 1)
- HAND2 (heart and neural crest derivatives expressed 2)
- NKX2-5 (NK2 homeobox 5)
- ZFPM2 (zinc finger protein, FOG family member 2)

GO term: cardiac right ventricle morphogenesis
The process in which the right cardiac ventricle is generated and organized.
Identifier: GO:0003215
Parent terms: is a cardiac ventricle morphogenesis
Child terms with annotated genes: cardiac right ventricle formation (2); right ventricular cardiac muscle tissue morphogenesis (2)
